Gene list: neuroectodermal
Species: Homo sapiens
Database: Harmonizome dataset GeneRIF Biological Term Annotations
Set type: biological term
Association: gene-biological term associations from literature-supported statements describing functions of genes
Measurement: association by literature curation

Genes (56):
AQP1, AQP4, ATF4, BRCA2, C1QTNF5, CA12, CA2, CA9, CADPS, CASZ1, CD99, CDK9, CDKN2A, DICER1, DNAJC15, EGFR, EGR1, EGR2, EGR3, ERG, EWSR1, EZH2, FLI1, FOXO1, FTL,
FUS, H3-3A, ICAM1, IDH1, KDR, KIT, L1CAM, MAP2, MAPK1, MAPK3, MIA, MIR124-1, MSH2, MYC, MYCN, MYOG, NAB2, NCAM1, NODAL, PDGFRA, PSEN1, PTBP1, PTGS2, RB1, SMARCB1,
SS18, SSTR1, TP53, TP73, TYMS, XRCC5
